Organism: Mus musculus
Source: miEAA, GO Annotations indirect mature

microRNAs (30):
mmu-let-7b-5p mmu-miR-26a-5p mmu-miR-351-5p mmu-miR-124-3p mmu-miR-541-5p mmu-miR-150-5p mmu-miR-5125 mmu-miR-5127 mmu-miR-324-3p mmu-miR-223-3p mmu-miR-292a-5p mmu-miR-125a-5p mmu-miR-212-3p mmu-miR-24-3p mmu-miR-34b-5p mmu-miR-7b-5p mmu-miR-19b-3p mmu-miR-17-5p mmu-miR-15a-5p mmu-miR-181a-5p mmu-miR-129-5p mmu-miR-290a-5p mmu-miR-149-5p mmu-miR-132-3p mmu-miR-297a-5p
mmu-miR-9-5p mmu-miR-670-5p mmu-miR-3110-5p mmu-miR-125b-5p mmu-miR-188-5p

microRNA set: Golgi stack (GO:0005795)
